Organism: Drosophila melanogaster
Source: FlyEnrichr library GO Biological Process GeneRIF
Set type: genes linked to the term through PubMed papers that mention both

Genes (12):
- Actbeta (Activin-beta)
- aop (anterior open)
- AstA (Allatostatin A)
- Capa (Capability)
- chinmo (Chronologically inappropriate morphogenesis)
- Dh31 (Diuretic hormone 31)
- dpp (decapentaplegic)
- EcR (Ecdysone receptor)
- ey (eyeless)
- nmo (nemo)
- pk (prickle)
- pnt (pointed)

Gene list: cell fate specification (GO:0001708)
